Gene set: Synostotic Posterior Plagiocephaly
Species: Homo sapiens
Database: Harmonizome dataset DisGeNET Gene-Disease Associations
Link: https://www.disgenet.org/browser/0/1/0/C1833340
Set type: disease
Association: gene-disease associations curated from genetic association studies
Measurement: genetic association by data aggregation from genome-wide association and other genetic association studies

Genes (25):
ALX4 BBS9 BMP2 EFNB1 ERF EZH2 FGF2 FGFR1 FGFR2 FREM1 GLI3 IFT122 MAP2K2 MASP1 NELL1 POR PTCH1 RAB23 RECQL4 SEC24D SMAD6 TCF12 TWIST1 WDR35 ZIC1
